Relations of Homo sapiens ZMAT4 in MSigDB transcription factor motif sets, through Pathway Commons

ZMAT4 has its expression controlled by CEBPA; ESR1; ESRRA; ETS2; FOXA2; FOXC1; FOXF2; FOXO1; FOXO3; FOXO4; GATA1; HNF1A; LEF1; PAX4; POU6F1; RORA; STAT5A; STAT6; TCF4.